Organism: Rattus norvegicus
Source: Enrichr library MoTrPAC 2023
Set type: genes responding to endurance training in rat tissues
Resource: https://motrpac-data.org/

Up-regulated or higher (13):
- B9d1 (B9 domain containing 1)
- Bcl6b (BCL6B, transcription repressor)
- Ckmt2 (creatine kinase, mitochondrial 2)
- Cpne1 (copine 1)
- Lgi3 (leucine-rich repeat LGI family, member 3)
- Lipe (lipase E, hormone sensitive type)
- Mgst3 (microsomal glutathione S-transferase 3)
- Mlycd (malonyl-CoA decarboxylase)
- Ms4a6bl1 (membrane-spanning 4-domains, subfamily A, member 6B-like 1)
- Paqr4 (progestin and adipoQ receptor family member 4)
- Phlda3 (pleckstrin homology-like domain, family A, member 3)
- Tbc1d1 (TBC1 domain family member 1)
- Wdr62 (WD repeat domain 62)

Down-regulated or lower (10):
- Uhmk1 (U2AF homology motif kinase 1)
- Camk2a (calcium/calmodulin-dependent protein kinase II alpha)
- Srpk3 (SRSF protein kinase 3)
- Ldhal1 (lactate dehydrogenase A like 1)
- Prkag3 (protein kinase AMP-activated non-catalytic subunit gamma 3)
- Slco4a1 (solute carrier organic anion transporter family, member 4a1)
- Ddx3 (DEAD-box helicase 3)
- Gstm2 (glutathione S-transferase mu 2)
- Aldh18a1 (aldehyde dehydrogenase 18 family, member A1)
- Dusp1 (dual specificity phosphatase 1)

Set: T56-Vastus-Lateralis Female 2W
